error-prone translesion synthesis
Schizosaccharomyces pombe, Gene Ontology annotations

The conversion of DNA-damage induced single-stranded gaps into large molecular weight DNA after replication by using a specialized DNA polymerase or replication complex to insert a defined nucleotide across the lesion. This process does not remove the replication-blocking lesions and causes an increase in the endogenous mutation level. For example, in E. coli, a low fidelity DNA polymerase, pol V, copies lesions that block replication fork progress. This produces mutations specifically targeted to DNA template damage sites, but it can also produce mutations at undamaged sites.

Identifier: GO:0042276
Synonyms: mutagenic PRR
Parent terms: is a translesion synthesis
Aspect: biological process
Evidence codes: IBA biological aspect of ancestor; IDA direct assay; IEA electronic annotation; IMP mutant phenotype; ISO sequence orthology

Genes annotated directly (8):
- rev7 (DNA polymerase zeta Rev7): involved in, ISO
- rev1 (deoxycytidyl transferase Rev1): involved in, IMP PMID:20453833; IEA; IBA
- pol4 (DNA polymerase X family): involved in, IDA PMID:25106870
- kpa1 (DinB-like DNA repair polymerase kappa): involved in, IBA
- pcn1 (DNA polymerase delta processivity factor): involved in, IMP PMID:20453833
- rev3 (DNA polymerase zeta catalytic subunit Rev3): involved in, IMP PMID:20453833; IBA; IEA
- eso1 (mitotic cohesin N-acetyltransferase/DNA polymerase eta Eso1 fusion protein): involved in, IMP PMID:20453833; IBA; IEA
- dpb2 (DNA polymerase epsilon catalytic subunit B Dpb2): involved in, IBA
